microRNA set: chloride channel regulator activity (GO:0017081)
Species: Mus musculus
Database: miEAA, GO Annotations indirect mature

microRNAs (15):
- mmu-miR-128-3p
- mmu-miR-130a-3p
- mmu-miR-130b-3p
- mmu-miR-148a-3p
- mmu-miR-148b-3p
- mmu-miR-152-3p
- mmu-miR-19a-3p
- mmu-miR-19b-3p
- mmu-miR-301a-3p
- mmu-miR-301b-3p
- mmu-miR-466f-3p
- mmu-miR-466q
- mmu-miR-467f
- mmu-miR-669c-3p
- mmu-miR-672-3p
